Organism: Rattus norvegicus
Source: Gene Ontology annotations
Aspect: molecular function
Evidence codes: IBA biological aspect of ancestor; IDA direct assay; IEA electronic annotation; IMP mutant phenotype; ISO sequence orthology; NAS non-traceable author statement

Genes annotated directly (5):
- Kcna1 (potassium voltage-gated channel subfamily A member 1): enables, IDA PMID:8126562; IMP PMID:8126562; NAS PMID:8126562
- Kcnk1 (potassium two pore domain channel subfamily K member 1): enables, IEA; ISO
- Kcna2 (potassium voltage-gated channel subfamily A member 2): enables, IDA (occurs in calyx of Held) PMID:12777451; IDA (occurs in glutamatergic synapse; occurs in brainstem) PMID:12777451; NAS (occurs in calyx of Held) PMID:12777451; NAS (occurs in glutamatergic synapse; occurs in brainstem) PMID:12777451
- Kcnd2 (potassium voltage-gated channel subfamily D member 2): enables, IBA; ISO
- Kcnc4 (potassium voltage-gated channel subfamily C member 4): enables, IDA PMID:12592408; IMP PMID:12592408; NAS PMID:12592408

GO term: voltage-gated monoatomic ion channel activity involved in regulation of postsynaptic membrane potential
Any voltage-gated ion channel activity that is involved in regulation of postsynaptic membrane potential.
Identifier: GO:1905030
Synonyms: voltage gated ion channel activity involved in regulation of post-synaptic membrane potential; voltage gated ion channel activity involved in regulation of postsynaptic membrane potential; voltage-dependent ion channel activity involved in regulation of post-synaptic membrane potential; voltage-dependent ion channel activity involved in regulation of postsynaptic membrane potential; voltage-gated ion channel activity involved in regulation of post-synaptic membrane potential
Parent terms: is a voltage-gated monoatomic ion channel activity
